Phenotype: Trismus
Organism: Homo sapiens
Source: Human Phenotype Ontology gene annotations
Limitation in the ability to open the mouth.
Identifier: HP:0000211
Synonyms: Lockjaw; Pain of muscles of mastication
Parent terms: is a Abnormal mandible morphology

Genes with this phenotype in their diseases (15):
- AHDC1 (AT-hook DNA binding motif containing 1): AHDC1-related intellectual disability - obstructive sleep apnea - mild dysmorphism syndrome (OMIM:615829, 1/1)
- CLPB (ClpB family mitochondrial disaggregase): 3-methylglutaconic aciduria, type VIIB (OMIM:616271, 1/14)
- COL2A1 (collagen type II alpha 1 chain): spondyloepiphyseal dysplasia Stanescu type (OMIM:616583, occasional)
- CRLF1 (cytokine receptor like factor 1): Cold-induced sweating syndrome 1 (OMIM:272430)
- EDNRA (endothelin receptor type A): mandibulofacial dysostosis with alopecia (OMIM:616367)
- GBA1 (glucosylceramidase beta 1): Gaucher disease type II (OMIM:230900); Gaucher disease type 2 (ORPHA:77260, frequent)
- HSPG2 (heparan sulfate proteoglycan 2): Schwartz-Jampel syndrome (ORPHA:800, very frequent)
- KCNC2 (potassium voltage-gated channel subfamily C member 2): developmental and epileptic encephalopathy 103 (OMIM:619913, 1/1)
- LIFR (LIF receptor subunit alpha): Stüve-Wiedemann syndrome (ORPHA:3206, frequent)
- MYH8 (myosin heavy chain 8): trismus-pseudocamptodactyly syndrome (OMIM:158300, 2/2); Carney complex - trismus - pseudocamptodactyly syndrome (OMIM:608837)
- MYMK (myomaker, myoblast fusion factor): Carey-Fineman-Ziter syndrome 1 (OMIM:254940)
- PNKD (PNKD metallo-beta-lactamase domain containing): Paroxysmal non-kinesigenic dyskinesia (ORPHA:98810, occasional)
- PRRT2 (proline rich transmembrane protein 2): Paroxysmal non-kinesigenic dyskinesia (ORPHA:98810, occasional)
- SF3B4 (splicing factor 3b subunit 4): Nager acrofacial dysostosis (OMIM:154400)
- TPM2 (tropomyosin 2): arthrogryposis, distal, type 1A (OMIM:108120)
